Disease: choriocarcinoma
Species: Homo sapiens
Database: Rat Genome Database disease ontology annotations
Description: A placenta cancer that has material basis in trophoblastic cells.
Identifier: DOID:3594
Synonyms: Choriocarcinomas; chorioepithelioma
Parent terms: is a placenta cancer; is a adenocarcinoma; is a trophoblastic neoplasm
Child terms with annotated genes: placental site trophoblastic tumor (1)
Evidence codes: IDA direct assay; IEP expression pattern

Genes annotated directly (6):
- FGF8 (fibroblast growth factor 8): IEP PMID:11764380
- IGF2 (insulin like growth factor 2): disease progression, IDA PMID:17556377
- INSR (insulin receptor): disease progression, IDA PMID:17556377
- PDGFB (platelet derived growth factor subunit B): IEP PMID:8504434
- PDGFRB (platelet derived growth factor receptor beta): IEP PMID:8504434
- TIMP3 (TIMP metallopeptidase inhibitor 3): IEP PMID:15507671

Further genes annotated to more specific terms (1):
GPC3
